# RNA polymerase transcription factor SL1 complex (GO:0005668)

Organism: Homo sapiens
Source: miEAA, GO Annotations indirect mature

microRNAs (21):
hsa-miR-4638-5p hsa-miR-1304-3p hsa-miR-4266 hsa-miR-6890-3p hsa-miR-1281 hsa-miR-5571-3p hsa-miR-564 hsa-miR-539-5p hsa-miR-4695-5p hsa-miR-651-5p hsa-miR-24-3p hsa-miR-4485-5p hsa-miR-6791-3p hsa-miR-4779 hsa-miR-5189-3p hsa-miR-2276-3p hsa-miR-383-3p hsa-miR-6741-3p hsa-miR-580-3p hsa-miR-154-5p hsa-miR-6829-3p
